Organism: Sus scrofa
Source: Gene Ontology annotations
Aspect: molecular function
Evidence codes: IEA electronic annotation

Genes annotated directly: enables, IEA (180):
KCNH3, KCNF1, KCNS3, GRIN2A, GRIK1, CACNA1A, RYR1, CHRNA4, CHRNA7, SCN8A, KCNS1, LOC100625564, CACNA1H, TRPM5, SCN9A, CHRNG, NALCN, KCNQ3, GRIN2C, GABRB1, LOC100512810, GLRA1, KCNQ5, TRPV4, KCNB2,
CACNA1I, P2RX6, KCNQ1, GABRA5, SCN11A, GABRA3, GRID2, GABRB3, GABRQ, P2RX1, KCNC4, CHRND, TPCN1, KCNV1, GABRR3, CHRNB3, GABRA1, KCNA10, KCND2, SCN2A, KCNH8, KCNH4, CACNA1E, GABRG1, GABRA4,
KCNA5, HVCN1, CATSPER2, P2RX3, GLRB, TRPM1, GRIK5, GABRP, CNGB3, KCNA1, KCNMA1, KCNA6, KCNG3, GRIA4, CHRNA2, CATSPER1, KCNS2, TRPV3, SCN5A, GJC1, GABRA2, KCNG2, GABRE, KCNG4, GABRR2,
HCN3, LOC100525376, HTR3B, CACNA1B, KCNA3, LOC100156142, CACNA1F, KCNQ4, GABRG2, KCNA2, TRPV1, TRPC4, GRIN2B, LOC100620627, GRIN3B, ITPR3, GRIN1, GLRA3, GABRG3, RYR3, SCNN1G, HCN2, GABRB2, GABRR1, KCNA7,
P2RX5, TRPC6, ITPR1, CNGA2, HTR3C, TRPA1, KCNG1, KCNQ2, KCNC1, KCND1, GRIK4, GABRD, KCNH2, GLRA2, SCN3A, SCN1A, TRPV5, GRID1, CACNA1G, CHRNA1, SCN4A, ITPR2, CHRNA10, TRPC5, RYR2,
TMEM120A, CNGA1, CNGB1, KCNC3, CATSPER4, KCNA4, GRIA1, P2RX2, GRIN2D, TPCN2, CHRNA6, KCNH5, TRPM8, CACNA1S, CHRNB1, GRIK3, ZACN, HCN4, KCND3, CACNA1D, TRPV2, KCNB1, TRPM4, HCN1, A0A287A3M1,
TRPM3, HTR3A, CACNA1C, KCNV2, CNGA3, KCNC2, SLC9C1, KCNH7, CHRNB2, GRIN3A, KCNK3, CHRNA5, P2RX7, CHRNA9, SCN7A, SCN10A, GRIK2, TRPM2, GRIA3, KCNU1, CALHM5, CATSPER3, CHRNA3, GRIA2, CNGA4,
KCNH1, TMEM266, KCNH6, GABRA6, P2RX4

Further genes annotated to more specific terms (230):
BEST1, KCNK16, CCDC51, ANXA6, A0A287BMJ3, LOC100518860, PIEZO1, SLC17A3, LRRC52, CFTR, PKD1, TMCO1, KCNK12, LOC102167784, TMC4, KCNK4, KCNN4, OTOP1, TMC1, KCNK1, KCNMB3, LRRC8C, KCNJ14, OPRM1, KCNE3,
F1SSK0, BEST3, TRPC1, ABCC8, GHITM, BSND, A0A5G2RAL2, KCNK7, CACNA2D3, KCNJ15, TMEM37, A0A8W4FKB8, KCNE1, LOC100152536, CALHM4, KCNK6, PSEN1, TMBIM6, KCNJ2, LOC110255845, LRRC8B, TMC3, KCNN2, KCNMB4, CLIC4,
CALHM2, TMC2, KCNK17, BEST2, CLCN4, SLC24A4, ATP5ME, KCNAB3, TMEM43, TRPM7, PANX1, CACNG4, KCNJ1, F1STT1, A0A287BQK5, KCNMB2, CLCN3, A0A8W4FN03, CLCN7, SCNN1B, CACNB1, MCU, VDAC2, TRPC3, ATP5PB,
ANO10, DDX23, KCNK2, KCNJ8, F1SMF9, CLCNK, SLC26A9, KCNN1, KCNE5, TTYH1, KCNE4, TMC6, GRINA, CACNB4, ORAI3, CLCN6, A0A8D0RAI5, CLIC6, VDAC3, FAIM2, ATP5F1C, SCNN1D, CALHM3, KCNT2, TSPOAP1,
TMBIM1, TTYH2, SEC61A1, SLC24A5, CACNA2D2, LRRC3C, SCN4B, GPHRA, LRRC8E, CLCA2, CACNG5, CLIC3, BEST4, TRPC7, AQP1, KCNJ13, CALHM6, LRRC8A, TMEM63C, CACNA2D4, KCNAB2, KCNJ16, CACNG1, STIM2, TMBIM4,
A0A287BN31, ASIC2, ASIC4, ATP5F1D, LRRC38, KCNK13, SCN2B, CACNB2, A0A8W4F7B9, ABCC9, ATP5F1A, ATP5PO, A0A5G2RJA9, TMEM175, PKD2L2, CLIC2, SLC24A3, CACNG2, STING1, ORAI2, OTOP3, KCNK5, OCA2, CACNA2D1, KCNK9,
TTYH3, VWF, SNAP25, SCNN1A, KCNJ6, TRPM6, PKD2L1, CLCA1, CACHD1, SLC1A1, ANO5, OTOP2, KCNJ11, TMC8, TMEM38A, ANO8, ATP5MC1, VDAC1, BNIP1, PIEZO2, PKD2, ASIC3, A0A8W4FDY7, KCNJ12, SLC26A8,
ATP6, KCNE2, CLCN5, CACNG8, KCNJ10, A0A8W4FG15, MCOLN1, K7GS22, A0A287A2B0, TMC5, F1SUY7, LOC100512780, CACNG3, ATP5F1B, KCNJ4, CACNG7, ORAI1, KCNK10, KCNJ3, CLCC1, CLCN2, SLC4A11, SLC26A11, SCN3B, SLC24A1,
LRRC26, TMC7, KCNJ5, LRRC55, KCNK15, ATP8, ASIC1, KCNN3, KCNJ9, LRRC8D, CALHM1, TMEM63A, KCNAB1, PANX3, CLCN1, LOC106505329, KCNMB1, CLCA4, MCOLN2, MCOLN3, NOX5, SLC24A2, SLC1A4, SLC26A7, TMEM38B,
LRRC3, CACNB3, TMEM63B, ASIC5, I3LSU6

GO term: monoatomic ion channel activity
Enables the facilitated diffusion of a monoatomic ion (by an energy-independent process) by passage through a transmembrane aqueous pore or channel without evidence for a carrier-mediated mechanism. May be either selective (it enables passage of a specific ion only) or non-selective (it enables passage of two or more ions of same charge but different size).
Identifier: GO:0005216
Parent terms: is a monoatomic ion transmembrane transporter activity; is a channel activity
Child terms with annotated genes: voltage-gated monoatomic ion channel activity (159); monoatomic anion channel activity (75); monoatomic cation channel activity (313); mechanosensitive monoatomic ion channel activity (14); ligand-gated monoatomic ion channel activity (169); temperature-gated ion channel activity (2)
